Organism: Rattus norvegicus
Source: Alliance of Genome Resources disease annotations
Evidence codes: IEA electronic annotation

Associated genes (6):
- Gosr2 (golgi SNAP receptor complex member 2): implicated via orthology, IEA based on Membrin (Dme)
- Sema6b (semaphorin 6B): implicated via orthology, IEA based on SEMA6B (Hsa)
- Scarb2 (scavenger receptor class B, member 2): implicated via orthology, IEA based on Scarb2 (Mmu)
- Optn (optineurin): marker via orthology, IEA based on OPTN (Hsa)
- Epm2a (EPM2A glucan phosphatase, laforin): implicated via orthology, IEA based on EPM2A (Hsa)
- Slc7a6os (solute carrier family 7, member 6 opposite strand): implicated via orthology, IEA based on SLC7A6OS (Hsa)

Further genes annotated to more specific terms (16):
Trmu, Kcnc1, Cers1, Prdm8, Polg, Rere, Atn1, Asah1, Gys1, Gys2, Prickle1, Kctd7, Nhlrc1, Cstb, Lmnb2, Gpatch1

Disease: progressive myoclonus epilepsy
A variable age at onset electroclinical syndrome characterized by a relentlessly progressive disease course until death.
Identifier: DOID:891
Synonyms: atypical inclusion body disease; atypical inclusion-body diseases; Biotin-Responsive Encephalopathies; Biotin Responsive Encephalopathy; Familial Progressive Myoclonic Epilepsy; May White syndrome
Parent terms: is a variable age at onset electroclinical syndrome; is a Myoclonic Epilepsies
Child terms with annotated genes: dentatorubral-pallidoluysian atrophy (2); sensory ataxic neuropathy, dysarthria, and ophthalmoparesis (1); progressive myoclonus epilepsy 4 (1); progressive myoclonus epilepsy 10 (1); progressive myoclonus epilepsy 3 (2); progressive myoclonus epilepsy 7 (1); progressive myoclonus epilepsy 6 (1); progressive myoclonus epilepsy 9 (1); progressive myoclonus epilepsy 8 (1); spinal muscular atrophy with progressive myoclonic epilepsy (1); MERRF Syndrome (1); Lafora disease (4); Unverricht-Lundborg syndrome (2)
